# cellular response to glucagon stimulus

Organism: Macaca mulatta
Source: Gene Ontology annotations
Aspect: biological process
Evidence codes: IEA electronic annotation

Any process that results in a change in state or activity of a cell (in terms of movement, secretion, enzyme production, gene expression, etc.) as a result of a glucagon stimulus.

Genes annotated directly: involved in, IEA (13):
GCG, ADCY1, ADCY4, GLP2R, PRKACA, PRKAR1B, GCGR, ADCY5, GLP1R, ADCY2, PRKAR1A, ADCY6, ADCY7

Identifier: GO:0071377
Parent terms: is a response to glucagon; is a cellular response to peptide hormone stimulus
